# betamethasone

Organism: Homo sapiens
Source: DSigDB
Evidence: PubChem bioassay activity

Targets (7):
- AHR (aryl hydrocarbon receptor): AhR Potency (uM) 24.3365 uM
- AR (androgen receptor): Potency 0.0014 uM; Ratio Potency (uM) 0.00227281 uM; Potency 0.0049 uM; Potency 0.01 uM
- CFTR (CF transmembrane conductance regulator)
- GALR3 (galanin receptor 3)
- IL1B (interleukin 1 beta)
- NFE2L2 (NFE2 like bZIP transcription factor 2): Potency 0.0052 uM; Potency 0.0164 uM
- NR3C1 (nuclear receptor subfamily 3 group C member 1): Potency 0.0035 uM; Ratio Potency (uM) 0.0054941 uM; Ratio Potency (uM) 0.0252265 uM; Potency 0.0891 uM
